Organism: Bos taurus
Source: Gene Ontology annotations
Aspect: molecular function
Evidence codes: IBA biological aspect of ancestor; IEA electronic annotation; ISS sequence or structural similarity

Genes annotated directly (2):
- AKR1B1: enables, IBA; ISS; IEA
- AKR1A1 (aldo-keto reductase family 1 member A1): enables, IBA; IEA

Genes annotated directly: enables, IBA (7):
- AKR1C3
- AKR1B10 (aldo-keto reductase family 1 member B10)
- AKR1C4 (aldo-keto reductase family 1, member C4 (chlordecone reductase; 3-alpha hydroxysteroid dehydrogenase, type I; dihydrodiol dehydrogenase 4))
- AKR1D1 (aldo-keto reductase family 1 member D1)
- 20ALPHA-HSD (placental and ovary 20alpha hydroxysteroid dehydrogenase protein)
- LOC506594 (prostaglandin F synthase 1-like)
- LOC132342107 (dihydrodiol dehydrogenase 3-like)

GO term: aldose reductase (NADPH) activity
Catalysis of the reaction: an alditol + NADP+ = an aldose + NADPH + H+.
Identifier: GO:0004032
Synonyms: alditol:NADP+ 1-oxidoreductase activity
Parent terms: is a alcohol dehydrogenase (NADP+) activity
Child terms with annotated genes: D-xylose reductase (NADPH) activity (1); L-arabinose reductase (NADPH) activity (1)
